Organism: Macaca mulatta
Source: Gene Ontology annotations
Aspect: cellular component
Evidence codes: IEA electronic annotation

Genes annotated directly: located in, IEA (8):
ITPR1 DMTN EHD1 ITPR3 ATP2A1 ATP2A3 ITPR2 ATP2A2

GO term: platelet dense tubular network membrane
The lipid bilayer surrounding the platelet dense tubular network.
Identifier: GO:0031095
Parent terms: is a bounding membrane of organelle; part of platelet dense tubular network
